# Axonal Degeneration

Organism: Homo sapiens
Source: Harmonizome dataset DisGeNET Gene-Phenotype Associations
Set type: phenotype
Association: gene-phenotype associations curated from genetic association studies
Measurement: genetic association by data aggregation from genome-wide association and other genetic association studies

Genes (17):
- APTX (aprataxin)
- CTDP1 (CTD phosphatase 1)
- DNM2 (dynamin 2)
- FLVCR1 (FLVCR choline and heme transporter 1)
- GDAP1 (ganglioside induced differentiation associated protein 1)
- GJB1 (gap junction protein beta 1)
- IGHMBP2 (immunoglobulin mu DNA binding protein 2)
- LRSAM1 (leucine rich repeat and sterile alpha motif containing 1)
- NAGA (alpha-N-acetylgalactosaminidase)
- SEPTIN9 (septin 9)
- SERPING1 (serpin family G member 1)
- SETX (senataxin)
- SH3TC2 (SH3 domain and tetratricopeptide repeats 2)
- TFG (trafficking from ER to golgi regulator)
- TRIM2 (tripartite motif containing 2)
- TTC19 (tetratricopeptide repeat domain 19)
- TXN2 (thioredoxin 2)

Link: https://www.disgenet.org/browser/0/1/0/C1837496
